GO term: Parkin-FBXW7-Cul1 ubiquitin ligase complex
Species: Macaca mulatta
Database: Gene Ontology annotations
Description: A ubiquitin ligase complex containing Parkin (PARK2), the F-box protein FBXW7 (also called SEL-10) and a cullin from the Cul1 subfamily; substrate specificity is conferred by the F-box protein.
Identifier: GO:1990452
Synonyms: Park2-FBXW7-Cul1 complex; Parkin-FBXW7-Cul1 protein complex; Parkin/Cul1/F-box protein complex; PRKN-FBXW7-Cul1 complex
Parent terms: is a ubiquitin ligase complex
Aspect: cellular component
Evidence codes: IEA electronic annotation

Genes annotated directly (3):
- CUL1 (cullin 1): part of, IEA
- FBXW7 (F-box and WD repeat domain containing 7): part of, IEA
- PRKN (parkin RBR E3 ubiquitin protein ligase): part of, IEA
